ZNF625 (zinc finger protein 625)
Homo sapiens, ChEA3 tissue library, hematopoietic

Content: genes co-expressed with the factor in samples of this tissue

Co-expressed genes (300):
ADAD1P2, SRARP, TMPRSS15, AP3B2, C12orf60, EPHX4, LRRC34P1, RP11-710E1.1, OR5BN2P, RP11-366M4.18, LINC02914, RP13-77O11.12, MTND4LP20, AC093084.1, ACTRT2, IGLJ5, VN1R28P, KRTAP10-13P, SYT5, LARP7P4, KLK8, CETN1, FBXO44, RP11-753C18.8, RP11-448K10.1,
OR8D2, PDE6A, SCNN1G, FBXO48, RP11-402P6.9, TMEM212, RPS28P1, RPL29P25, ZNF625-ZNF20, RBMXP2, PRKY, SLC9A4, TTC1, CIBAR2, CDADC1, RP11-402P6.15, PNLIPRP1, HOXD11, NDUFB9P1, POU5F1P7, AP001425.14, TSPY13P, AP4S1, OR7A15P, RP11-134C1.1,
RP11-529A4.16, APELA, USP9YP15, IGHVII-30-43, RP11-110F24.1, ACYP2, DEFB135, RYR3, ITPRID1, AC073143.1, RP11-98L5.5, LCN15, RP11-326K13.2, VGLL2, ADAM20P2, IFNWP18, RP11-500G9.1, RP11-15D14.1, SERPINA10, CTD-2367A17.1, OR5T2, OR14J1, AC110926.4, RP11-196G18.1, GRXCR1,
LRRC57, NYAP2, RP11-511B23.4, SPATA31E2P, EI24P1, TNRC18P3, TMPRSS7, GGNBP2, CEACAM20, RPS6P23, TNFRSF9, STAP2, RP11-160C18.5, IFNA16, KRT31, ATP8B5P, RPS17P15, VTI1BP2, AK6P2, ITIH5, TNRC18P2, TAC1, OR6C76, CATSPERG, VN1R46P,
RP11-41L14.1, DEFB134, FBXL18, RARB, CEACAM16, RP11-93O14.1, USP9YP36, RP11-550A18.1, KIF6, SCRG1, FAM231A, TRIM60P15, RAD9B, RBM22P13, SPP2, TRDN, RP11-268G12.2, DLGAP2, SYTL2, RP11-511B7.1, ELOA3DP, PGBD4, CCDC140, SEPTIN12, RP11-123J14.1,
TRBV12-5, CIMIP5, MYOG, TMT1AP1, RP11-285M22.2, SPATA9, MYO15A, LRAT, TMEM61, RP11-111M22.2, GTF2A1L, RP11-849H4.2, ROBO1, ARF4P4, RPL21P50, ZNF736P2Y, RP11-338O1.3, RP11-718B12.1, RP11-340C20.3, SRIP2, GRIK2, AP002962.1, PPP5D1P, UBXN2A, AC018696.4,
CH17-333M13.2, ZSWIM7, TRAV36DV7, C6orf132, TEX13C, SLC35F4, OR2Y1, RP11-10O17.1, RP11-408E5.4, MIPOL1, RP11-256G5.1, AC008265.2, SKINT1L, HSD17B1, RMDN1, PTGES3L, TATDN3, ABHD1, COPS7B, RCC2P1, FAM166AP2, PLEKHH1, MSANTD1, ACTN4P2, PRDM5,
C4orf36, TSPAN10, ZBTB8B, MILR1, DRAXIN, ZNF705A, RP13-643D4.1, TMEM145, AC007326.9, RP11-515E23.1, RP11-114M1.3, RP11-325O24.2, APLP1, PNLIPP1, ZFAND6P1, PDLIM1P1, PXYLP1, FRK, ZBTB8A, R3HDML, FAM227A, SLC16A4, CFAP69, ODF2L, SBSPON,
TFAP4, CDC20B, RP11-702F3.2, TLN2, MTCO3P31, MTRF1LP1, PTGIR, RGS8, STRA6, CYP2B7P, RP11-15P13.1, OR52K2, OR5AN2P, GPR157, FAM174B, TEX9, FOXP1, SSTR2, OR10R1P, KCNG4, NUTM2F, CACNG6, LINC03042, KIR3DX1, POMT2,
ASPA, ZFP42, RP5-1063M23.3, SLC25A16, RP11-243J16.8, RAET1L, ETFBKMT, PECR, SPTLC3, ARSH, TRABD2A, SPATA31C1, SLFN12L, DENND2A, CCDC30, GTF2IRD2, PAAF1, P3H1, GPR137C, RPP14, NR1I3, ZNF519, NUP58P1, ZFR2, ZNF20,
ADAM21P1, SFMBT1, PPP1R1C, TSLIG3C, CCDC125, AOX1, RP11-536C10.3, CEP43, CYP4F8, AC006153.3, RP11-244K5.6, MAPT, RP4-701O16.5, RP1L1, SPDYE6, HYDIN, RPSAP64, CATIP, SLC27A1, FBLIM1, CCDC144CP, CYB5R5, PDE4C, KSR2, OR9I1,
RPSAP40, ARL5C, AMN1, RASSF6, RP11-286N22.8, PMP2, KCNH6, F2RL3, MGAT4C, RP13-210D15.4, AC156455.2, ACSM2B, ARPIN, MYORG, COLEC12, AC005086.3, RP11-272P10.3, EFCAB12, SCN3B, RBM43, SRIP3, STPG1, TRIM4, FBXO27, CTC-539A10.7
